autosomal recessive osteopetrosis 3
Rattus norvegicus, Alliance of Genome Resources disease annotations

An osteopetrosis characterized by autosomal recessive inheritance that has material basis in homozygous or compound heterozygous mutation in the CA2 gene on chromosome 8q21.

Identifier: DOID:0110941
Synonyms: autosomal recessive osteopetrosis 3 with renal tubular acidosis; carbonic anhydrase 2 deficiency; carbonic anhydrase II deficiency; Guibaud Vainsel syndrome; marble brain disease; OPTB3
Parent terms: is a autosomal recessive disease; is a osteopetrosis; is a renal tubular acidosis; is a urea cycle disorder
Evidence codes: IEA electronic annotation

Associated genes (1):
- Ca2 (carbonic anhydrase 2): implicated via orthology, IEA based on CA2 (Hsa), Ca2 (Mmu)
